# NSD2 (nuclear receptor binding SET domain protein 2)

Organism: Homo sapiens
Source: TFLink, small- and large-scale evidence

Targets (2602):
AADACL3, AAGAB, AARSD1, AASDH, AASDHPPT, ABCA7, ABCB10, ABCB6, ABCC10, ABCC11, ABCC3, ABHD1, ABHD10, ABHD16A, ABHD17A, ABITRAM, ABL1, ABT1, ABTB2, ACAA1, ACACA, ACAP2, ACAT1, ACCS, ACD,
ACIN1, ACKR2, ACOT13, ACTB, ACTMAP, ACTN4, ACTR3C, ACVR1, ACVR1C, ACYP2, ADAM9, ADAMTS10, ADAMTS14, ADAMTS3, ADAMTS4, ADAMTS6, ADAMTSL4, ADAP2, ADAR, ADCK1, ADCK5, ADGRF3, ADGRL1, ADGRV1, ADSS2,
ADTRP, AFDN, AFF4, AFG2B, AFTPH, AGO3, AGO4, AGPAT1, AGPAT3, AGPAT5, AGPS, AHCYL1, AHCYL2, AHI1, AIFM3, AIMP2, AJUBA, AK2, AKIRIN1, AKNAD1, AKR1A1, AKR1D1, AKR7A2, ALDOC, ALG3,
ALKBH2, ALOX12, ALOX5, AMACR, AMFR, AMN1, AMPD2, ANAPC11, ANAPC5, ANK1, ANKH, ANKHD1, ANKHD1-EIF4EBP3, ANKIB1, ANKRD13A, ANKRD13C-DT, ANKRD2, ANKRD23, ANKRD36B, ANKRD39, ANKRD46, ANKRD49, ANKRD52, ANKRD54, ANKS3,
ANO10, ANO6, ANXA11, ANXA6, ANXA9, AOPEP, AP1AR, AP2S1, AP5S1, APH1A, APLP1, APOC1, APOC4, APRT, AQP1, AQP6, AQR, AR, ARF1, ARFIP1, ARFRP1, ARHGAP21, ARHGAP22, ARHGAP24, ARHGAP26,
ARHGAP28, ARHGDIA, ARHGEF1, ARHGEF10, ARHGEF2, ARHGEF37, ARID1B, ARID5B, ARL14EP, ARL2BP, ARL6IP6, ARL8A, ARL8B, ARMC10, ARMC2, ARMH3, ARPC3, ARPC5, ARRDC2, ARV1, ARVCF, ASAP2, ASB16, ASCC1, ASCC3,
ASDURF, ASF1B, ASMTL, ASNSD1, ASPH, ASPSCR1, ATAD3A, ATG16L2, ATG5, ATP13A1, ATP13A4, ATP2A2, ATP2B1, ATP2B4, ATP5IF1, ATP5MC1, ATP5MC2, ATP5MJ, ATP5PF, ATP6V0D1, ATP6V1C1, ATP6V1E2, ATP6V1F, ATP6V1G2, ATP6V1G2-DDX39B,
ATP6V1H, ATP8A1, ATR, ATRAID, ATXN2, ATXN7L1, AUNIP, AZU1, B3GALNT2, B3GLCT, B4GALNT1, B4GALT2, B4GAT1, BACH1, BAD, BAHD1, BAIAP2, BAK1, BANF1, BANP, BATF2, BAZ2A, BBC3, BBLN, BBS10,
BBS4, BBS7, BBX, BCAP29, BCAP31, BCAS3, BCKDHA, BCKDHB, BCL10, BCL9L, BCLAF1, BCR, BEST1, BEST3, BET1, BICRAL, BID, BIRC6, BLM, BLOC1S6, BLVRB, BMS1, BOD1L1, BPGM, BPHL,
BPNT2, BRCA2, BRCC3, BRD2, BRD8, BRF2, BRIX1, BROX, BRPF1, BSCL2, BSDC1, BSG, BTBD10, BTBD19, BTBD9, BTF3, BTN3A2, BTN3A3, BUD13, BZW2, C10orf71, C11orf21, C11orf71, C12orf76, C14orf93,
C15orf61, C16orf46, C16orf95, C19orf25, C19orf44, C19orf81, C1orf105, C1orf56, C1orf74, C1QL4, C2, C20orf203, C20orf204, C22orf39, C2CD2, C2CD2L, C2CD3, C2orf42, C2orf92, C3orf38, C3orf80, C3orf86P, C4orf33, C5orf24, C6orf120,
C6orf136, C6orf62, C9orf78, CALB1, CALML4, CALR3, CALU, CAMKMT, CAMTA1, CAND1, CANX, CAPN2, CAPZB, CARD8, CARINH, CARS2, CASC3, CASP2, CASP3, CAST, CATSPERG, CAV2, CBFA2T2, CBLL1, CCAR1,
CCDC102B, CCDC116, CCDC137, CCDC146, CCDC150, CCDC174, CCDC24, CCDC28B, CCDC32, CCDC34, CCDC39, CCDC43, CCDC47, CCDC57, CCDC59, CCDC7, CCDC83, CCDC85B, CCDC88B, CCDC91, CCDC97, CCHCR1, CCL26, CCL5, CCNB1,
CCNC, CCNE2, CCNJL, CCNL2, CCR4, CCS, CCSER2, CCT5, CCT8, CD164, CD19, CD22, CD34, CD37, CD44, CD46, CD59, CD63, CD68, CD79A, CDC40, CDC42, CDC45, CDC50A, CDC6,
CDCP1, CDH24, CDK11A, CDK13, CDK2AP2, CDK5RAP2, CDKN2A, CDKN2C, CDR2, CDT1, CDYL, CELF1, CENPK, CENPL, CENPQ, CENPS, CENPS-CORT, CEP104, CEP120, CEP128, CEP170, CEP19, CEP192, CEP290, CEP350,
CEP43, CEP83, CEPT1, CFAP119, CFAP20, CFAP210, CFAP251, CFAP43, CFAP57, CFB, CGGBP1, CHCHD2, CHCHD7, CHD1, CHD2, CHEK1, CHFR, CHID1, CHLSN, CHML, CHMP5, CHST11, CHTOP, CIAO3, CIAPIN1,
CIC, CILK1, CIMAP3, CISD1, CIZ1, CKAP2, CKAP2L, CKS2, CLASP2, CLCC1, CLCF1, CLCN2, CLDN5, CLEC16A, CLEC2D, CLEC3B, CLEC5A, CLHC1, CLIP1, CLK3, CLTB, CLTC, CLTCL1, CLUL1, CMC4,
CMIP, CMSS1, CNBD2, CNIH3, CNN2, CNNM2, CNOT1, CNOT10, CNOT4, CNPY2, CNST, CNTNAP2, CNTRL, CNTROB, COG2, COG8, COMMD1, COMMD10, COMMD2, COMT, COMTD1, COP1, COPG2, COPS7B, COPS8,
COPZ1, COQ10A, COQ4, COQ9, CORO2A, COX5B, CP, CPEB3, CPLANE2, CPSF1, CPSF4L, CPT2, CRACR2B, CRADD, CRBN, CREB3L2, CREB3L3, CREBRF, CREBZF, CREG1, CRELD1, CREM, CRIPT, CRKL, CRLS1,
CRYBG2, CRYZL1, CS, CSAD, CSDE1, CSF3R, CSK, CSMD1, CSNK1A1, CSNK1D, CSTF2, CTCFL, CTDSPL2, CTH, CTSA, CTSB, CTSD, CTTN, CTU1, CUL7, CUL9, CUX1, CWC15, CWC27, CXXC1,
CYB561, CYB5R4, CYBRD1, CYCS, CYP2R1, CYP4V2, CYP51A1, CYREN, CYTH1, CYTH2, DACT3, DAG1, DAP3, DAPK3, DARS2, DAZAP1, DBF4, DBNL, DCAF15, DCAF16, DCAF6, DCAF7, DCAKD, DCTD, DCTN1,
DCTN2, DCTPP1, DDAH2, DDB1, DDB2, DDHD1, DDR1, DDR2, DDX19B, DDX42, DDX43, DDX46, DDX50, DECR2, DEDD2, DENND1B, DENND2B, DENR, DEPTOR, DFFB, DGCR2, DGCR6L, DGCR8, DGKA, DGKZ,
DHPS, DHTKD1, DHX30, DIABLO, DIP2A, DIS3L, DIXDC1, DKC1, DKKL1, DLD, DLG1, DLGAP4, DLL1, DLX1, DMTF1, DMWD, DNAAF5, DNAH14, DNAI1, DNAJA2, DNAJB11, DNAJB14, DNAJB9, DNAJC1, DNAJC10,
DNAJC16, DNAJC17, DNAJC19, DNAJC21, DNAJC24, DNAJC25, DNAJC25-GNG10, DNAJC28, DNAJC4, DNASE1, DNASE2, DNHD1, DNM1, DNM2, DNMT3A, DNMT3B, DOK3, DONSON, DOP1A, DOP1B, DPAGT1, DPCD, DPH3, DPH5, DPP3,
DPP7, DPP9, DPY19L4, DR1, DRAM2, DRC1, DRC3, DRC9, DSG2, DSTYK, DTD1, DTWD1, DTX4, DUS2, DUS3L, DUSP13B, DXO, DYNC1H1, DYNC2I1, DYNC2I2, DYNLT2, DYNLT2B, DYNLT4, DYRK3, E2F3,
EBNA1BP2, ECHDC2, ECI1, ECSIT, EDC4, EDEM2, EDF1, EEA1, EEF1A1, EEF1AKMT2, EEF1D, EEF1E1, EEF1G, EEF2, EEF2K, EFCAB13, EFHC1, EFL1, EFNA1, EFTUD2, EGFL7, EGLN2, EHD1, EHMT1, EHMT2,
EID1, EID2B, EIF1AD, EIF2D, EIF3H, EIF3L, EIF3M, EIF4A1, EIF4G1, EIF4G3, EIF4H, EIF5, EIF6, ELF3, ELOVL1, ELP1, ELP4, EMC10, EMC4, EMSY, ENDOG, ENG, ENHO, ENKUR, ENPP3,
ENSA, ENTPD6, EPB41, EPB41L3, EPC2, EPG5, EPRS1, EPS8L1, ERBB3, ERCC4, ERCC6, ERCC8, EREG, ERI2, ERLIN2, ERMAP, ERMARD, ESCO1, ESRRA, ESS2, ESYT1, ETNPPL, EWSR1, EXO1, EXOC2,
EXOC4, EXOSC3, EXOSC4, EXTL1, EYA3, EZR, F11R, FAABTP, FAAH, FAAP20, FAAP24, FABP3, FADS2, FAF1, FAIM, FAM114A2, FAM120A, FAM120B, FAM13A, FAM178B, FAM185A, FAM193A, FAM219B, FAM220A, FAM227B,
FAM229B, FAM234A, FAM24B, FAM76A, FAM78A, FANCA, FANCD2, FARS2, FASN, FASTK, FASTKD1, FAXDC2, FBH1, FBXL13, FBXL17, FBXL18, FBXO22, FBXO24, FBXO31, FBXO4, FBXO42, FBXO46, FCGR2A, FCHO2, FCMR,
FDFT1, FEM1A, FES, FGD6, FIBP, FJX1, FKBP5, FLAD1, FLOT1, FLVCR1, FMC1, FN1, FNDC11, FOXJ3, FOXK2, FOXN2, FOXP4, FPGT, FRYL, FSIP1, FST, FUS, FUT8, FYCO1, FYN,
FYTTD1, G3BP2, GAB1, GABPA, GAK, GALE, GALK2, GALM, GALNT10, GALNT11, GALNT12, GAREM1, GAREM2, GARIN5A, GARS1, GART, GAS2, GATAD2A, GATC, GATM, GCC2, GCHFR, GCK, GCLC, GCN1,
GCSH, GDAP1, GDF15, GDI2, GDPD3, GDPD5, GEMIN4, GEMIN6, GET1, GGACT, GGTLC2, GIPR, GLB1, GLCCI1, GLIPR1L1, GLO1, GMDS, GMNN, GNA13, GNAI3, GNAS, GNAZ, GNB1, GNB1L, GNL2,
GNL3, GOLGA2, GOLGA7, GOPC, GOSR2, GOT2, GP1BB, GPAT3, GPAT4, GPATCH1, GPBP1L1, GPD2, GPI, GPN2, GPNMB, GPR137, GPR146, GPR160, GPR162, GPR21, GPS1, GPS2, GRB2, GRK2, GRK4,
GRM1, GRSF1, GSAP, GSDMD, GSTM2, GSTZ1, GTF2F1, GTF2H4, GTF2H5, GTF2I, GTF3C6, GUSB, GXYLT1, GYS1, H1-2, H1-3, H2AC12, H2AC14, H2BC11, H2BC12, H2BC26, H2BC4, H2BC5, H3-3A, H4C1,
HABP4, HADH, HAGH, HAPLN3, HAT1, HAUS3, HAUS5, HAUS8, HAVCR2, HBD, HBP1, HBS1L, HCFC1R1, HCN3, HDAC11, HDAC3, HDAC5, HDAC7, HDGF, HECA, HELZ, HEMK2, HERC1, HERPUD1, HEYL,
HGH1, HGS, HHEX, HIBCH, HIC2, HIRA, HIVEP1, HLA-DMA, HLCS, HM13, HMCN1, HMGB2, HMGCL, HMGCR, HMGCS1, HMGXB3, HMOX1, HMOX2, HNRNPA3, HNRNPH1, HNRNPLL, HNRNPM, HNRNPR, HNRNPU, HNRNPUL1,
HOMER1, HOMEZ, HOOK2, HOXB2, HOXB3, HOXB7, HPCAL1, HR, HSD17B3, HSD17B6, HSD17B7, HSPA13, HSPA1A, HSPA1B, HSPA1L, HSPA9, HSPB1, HSPB6, HSPG2, HTR5A, HTT, HYAL1, HYCC1, IARS1, IBA57,
ICA1, ICAM2, ICE1, ICE2, ID1, IDH3B, IER5, IFITM1, IFNAR1, IFRD1, IFT172, IFT46, IFT54, IFT57, IFT70A, IGLC2, IGLC7, IGLJ5, IGLJ6, IGLV1-36, IGLV1-44, IGLV1-47, IGLV1-51, IGLV3-19, IGLV3-21,
IGLV3-32, IGLV4-60, IGLV6-57, IGLV9-49, IKBKG, IKZF3, IKZF4, IL10, IL10RA, IL15RA, IL1R1, IL23A, IL2RG, IL40, IL5, IL5RA, IL6R, ILK, IMMP1L, IMP3, IMP4, IMPDH1, INCENP, INKA2, INO80B,
INO80B-WBP1, INSIG1, INTS10, INTS7, IPO13, IQCH, IQCN, IQUB, IRF2BP1, IRF4, ISG20L2, IST1, ITFG1, ITGA4, ITGAV, ITGB1, ITGB2, ITGB4, ITK, ITPA, ITPR1, ITPRID2, ITSN1, IVNS1ABP, IWS1,
IZUMO1, JAML, JMJD1C, JOSD2, KANSL1, KANSL3, KAT6B, KATNA1, KBTBD3, KBTBD8, KCNE3, KCNK1, KCNMB3, KCNN4, KCNQ4, KCP, KCTD20, KCTD9, KDELR1, KDM1A, KDM2A, KDM3A, KDM3B, KDM4B, KDM7A,
KDM8, KHDRBS1, KHK, KIAA0232, KIAA0825, KIAA1191, KIAA1328, KIAA1586, KIAA1614, KIAA1958, KIF18A, KIF1B, KIF20B, KIF22, KIFAP3, KIFBP, KIFC1, KIFC3, KLF1, KLF13, KLF6, KLHL17, KLHL20, KLHL21, KLHL22,
KLHL23, KLHL27, KLHL7, KMT2A, KMT2C, KMT2E, KNTC1, KPNA6, KRABD3, KRT8, KRTAP10-6, KSR1, LAGE3, LAMB1, LAMB4, LAMC3, LAMTOR4, LAMTOR5, LAPTM5, LARP4, LCA5, LCMT1, LCN15, LCN2, LCP2,
LDLR, LEKR1, LEPR, LEPROT, LETM1, LETM2, LETMD1, LIAT1, LIG1, LIMA1, LIMS1, LIN54, LINS1, LIPT1, LIPT2, LMBR1, LMBRD2, LMNA, LNPEP, LOC402624, LONP2, LPAR5, LPCAT4, LRCH4, LRIG1,
LRIG2, LRP1, LRP3, LRRC37B, LRRC41, LRRC47, LRRC59, LRRC61, LRRC74B, LRRC8C, LRRIQ3, LSM10, LSR, LSS, LTBP1, LTBP3, LTBP4, LTK, LTN1, LUC7L, LUC7L2, LUC7L3, LURAP1, LUZP1, LYL1,
LYPLA1, LYPLAL1, LYRM4, LYRM7, LYST, LYZ, LZTFL1, LZTR1, LZTS2, MACF1, MAD1L1, MADD, MAFG, MAGI1, MAMDC4, MAN1B1, MAN2A2, MAN2B2, MAP1LC3B, MAP3K11, MAP3K12, MAP3K20, MAP3K4, MAP4, MAP4K4,
MAPK1, MAPK13, MAPK6, MAPK8, MAPKAP1, MAPKAPK5, MAPKBP1, MARCHF2, MARCHF5, MARCHF6, MARK4, MARS1, MASP2, MAST2, MATCAP2, MAZ, MBLAC1, MBNL1, MBTPS1, MC1R, MCAM, MCCC1, MCCC2, MCF2L2, MCHR1,
MCL1, MCM3AP, MCM4, MCM7, MCM8, MCOLN1, MCRS1, MCUB, MDH1, ME1, MEAF6, MEAK7, MECR, MED13L, MED15, MED17, MED18, MED21, MED23, MED29, MED30, MED7, MED8, MEF2D, MEGF8,
METAP1D, METAP2, METTL13, METTL15, METTL25, METTL25B, METTL2B, METTL8, MEX3C, MFAP3, MFN1, MFSD11, MFSD12, MFSD2B, MGAT3, MICAL3, MICB, MICOS10, MICOS10-NBL1, MIDEAS, MIEF1, MIF4GD, MILR1, MINDY1, MINDY2,
MINK1, MIP, MITD1, MKRN1, MKRN2, MKS1, MLF1, MLF2, MLH1, MLKL, MLLT6, MLST8, MMADHC, MMUT, MNT, MNX1, MOB3A, MORC3, MORN1, MPC1, MPC2, MPHOSPH10, MPHOSPH9, MPI, MPP1,
MPV17L2, MPZL1, MR1, MRC2, MRE11, MRM1, MROH1, MRPL12, MRPL14, MRPL15, MRPL16, MRPL17, MRPL20, MRPL24, MRPL30, MRPL33, MRPL39, MRPL40, MRPL44, MRPL55, MRPL58, MRPS16, MRPS23, MRPS27, MRPS30,
MRPS33, MRTFA, MSH4, MSMO1, MST1, MSTO1, MT-CO1, MT-CYB, MT-ND1, MT-ND3, MT-ND4, MT-ND4L, MT-ND5, MT2A, MTCH2, MTCL1, MTCP1, MTERF2, MTF2, MTFR1, MTFR2, MTG1, MTHFD1, MTHFS, MTMR12,
MTO1, MTOR, MTRES1, MTURN, MUTYH, MVD, MXD3, MYB, MYCBP, MYD88, MYH9, MYL4, MYO1D, MYO9B, MYOM1, NAA40, NAAA, NADK, NAGA, NANS, NAP1L1, NAP1L4, NAPSA, NARS2, NAT10,
NBEAL2, NBPF1, NCALD, NCAPG, NCEH1, NCKAP1, NCKAP1L, NCOA2, NCOA3, NCOA4, NCOA5, NCOA6, NCOA7, NCOR2, NCR1, NCR3, NDC1, NDC80, NDRG3, NDST1, NDUFA12, NDUFA3, NDUFAF1, NDUFAF6, NDUFB2,
NDUFC1, NDUFC2-KCTD14, NDUFS3, NDUFV2, NDUFV3, NECAB2, NECAP1, NEDD9, NEK2, NEK8, NEU1, NFAT5, NFE2, NFE2L2, NFIA, NFIX, NFKBIB, NFX1, NFYC, NHERF2, NHLRC4, NHP2, NIBAN1, NIM1K, NIP7,
NIPA2, NIPAL3, NIPSNAP2, NKAP, NKTR, NLRX1, NMBR, NME1, NME2, NMRAL1, NNMT, NOB1, NOL11, NOL4L, NOP14, NOS3, NOSIP, NOX5, NPHP4, NPHS1, NPLOC4, NPTN, NQO2, NR0B2, NR2C2,
NR3C1, NRBF2, NRDC, NRSN2, NSD1, NSFL1C, NSMAF, NSMCE2, NT5DC1, NT5DC2, NT5DC4, NTAN1, NTRK1, NUB1, NUBP1, NUBP2, NUDT22, NUF2, NUFIP2, NUMA1, NUMBL, NUP133, NUP153, NUP210, NUP214,
NUP37, NUP42, NUP43, NUP54, NUP93, NUP98, NUSAP1, NVL, OCEL1, OCIAD1, ODAD4, ODR4, OGDH, OGFOD1, OGFOD2, OGG1, OGT, OPA1, OPLAH, OPRM1, OS9, OSBPL2, OSBPL3, OSCAR, OTUD6B,
OTULIN, OXNAD1, OXSR1, P2RX6, P2RY6, P3H1, PA2G4, PAAT, PABPN1, PACC1, PAF1, PAFAH1B1, PAFAH1B2, PAICS, PALMD, PAN2, PANK3, PAPLN, PARK7, PARN, PARP10, PARP2, PARPBP, PAX6, PBLD,
PBRM1, PBX2, PBX3, PBX4, PC, PCDHGB1, PCF11, PCLAF, PCNX3, PCNX4, PCSK7, PCYT1A, PDCD10, PDCD6, PDCD6IP, PDE11A, PDE4C, PDE6D, PDE7A, PDF, PDHA1, PDHB, PDIA4, PDLIM5, PDXDC1,
PDXK, PDZK1IP1, PEDS1, PEDS1-UBE2V1, PER1, PES1, PEX39, PEX6, PFKFB3, PFKFB4, PGAP2, PGBD3, PGD, PGGHG, PGLS, PGM3, PGP, PGRMC2, PGS1, PHACTR1, PHACTR4, PHAF1, PHAX, PHB1, PHB2,
PHC2, PHC3, PHF12, PHF19, PHF21A, PHKG2, PHLDB1, PHOSPHO2, PHTF1, PI4KA, PICALM, PIEZO1, PIGA, PIGC, PIGF, PIGQ, PIGU, PIGX, PIK3C3, PIK3CB, PIK3CD, PIK3R2, PILRB, PIP4K2A, PIP5K1B,
PIP5KL1, PITRM1, PJVK, PKD1L2, PKD2L2, PKLR, PKN1, PKN2, PKN3, PKNOX1, PKP4, PLAAT4, PLAG1, PLAU, PLCH1, PLEC, PLEKHA5, PLEKHG5, PLOD1, PLOD3, PLPBP, PLPPR3, PMPCB, PNCK, PNPLA6,
PNPLA8, PNPT1, PNRC2, POFUT4, POLD1, POLD3, POLE, POLE2, POLG, POLL, POLN, POLR1B, POLR1F, POLR2G, POLR3E, POM121, POM121C, POMGNT1, POP5, POP7, POT1, PPA1, PPARD, PPAT, PPCS,
PPFIA3, PPHLN1, PPIA, PPIE, PPIH, PPIL2, PPM1D, PPM1F, PPM1G, PPM1K, PPME1, PPP1CB, PPP1CC, PPP1R11, PPP1R12B, PPP1R12C, PPP1R18, PPP1R35, PPP1R8, PPP2R5A, PPP2R5C, PPP4R3B, PPP6R1, PPP6R3, PPWD1,
PRAME, PRC1, PRCP, PRDM15, PRDM4, PRDX4, PRELID3B, PREPL, PRF1, PRICKLE4, PRKAB1, PRKAG2, PRKAR2B, PRKCZ, PRKD2, PRKDC, PRKRA, PRKRIP1, PRMT7, PRMT9, PROSER1, PROSER3, PRPF3, PRPF38B, PRPF40A,
PRPSAP1, PRR14, PRR14L, PRRG2, PRSS21, PRSS23, PRX, PSAP, PSMB3, PSMB5, PSMB9, PSMC4, PSMD13, PSMD14, PSMD5, PSMD9, PSMF1, PSRC1, PSTK, PTAR1, PTBP1, PTCD2, PTCRA, PTGES2, PTGES3,
PTGES3L, PTK2, PTK7, PTPDC1, PTPMT1, PTPN7, PTPRF, PTPRJ, PTPRN, PTRH2, PUM1, PUM2, PURB, PWWP3A, PYCR2, PYGO2, R3HDM2, RAB12, RAB1A, RAB30, RAB36, RAB3A, RAB3GAP2, RAB3IL1, RAB4A,
RAB5IF, RAB6A, RABEP2, RABEPK, RABGAP1, RABGAP1L, RABGGTB, RACK1, RAD1, RAD23A, RAD23B, RAD50, RAD54L, RAF1, RANBP1, RANBP2, RANBP3, RANBP9, RAP1B, RAP1GDS1, RAPGEF2, RARS1, RARS2, RBBP5, RBBP8,
RBKS, RBL2, RBM14, RBM17, RBM28, RBM34, RBM39, RBM4B, RBM6, RBM7, RBSN, RC3H1, RC3H2, RCC1, RCC2, RCCD1, RCSD1, RELN, REPIN1, RER1, RERE, RETREG3, REXO5, RFC1, RFC2,
RFNG, RFX1, RFX2, RGL1, RGL2, RGS2, RGS20, RGS5, RGS9BP, RHBDF1, RHBDL1, RHEB, RHEBL1, RHOBTB3, RHOC, RHPN1, RIC8B, RIF1, RILP, RILPL2, RINT1, RIOK3, RLIG1, RMDN3, RNF123,
RNF14, RNF144A, RNF145, RNF157, RNF166, RNF182, RNF220, RNF24, RNF31, RNF34, RNF4, RNF43, RNF5, RNF7, RNF8, RNFT2, RO60, ROCK1, ROGDI, ROPN1L, RPA2, RPAP2, RPL10A, RPL14, RPL18,
RPL18A, RPL22L1, RPL23A, RPL27A, RPL6, RPL8, RPLP0, RPP40, RPRD2, RPS10, RPS12, RPS13, RPS15, RPS5, RPS6KB1, RPS7, RPS9, RRAS2, RREB1, RRM1, RRM2B, RRP1, RRP15, RRP36, RRP8,
RRS1, RSBN1, RSL24D1, RSPH1, RSPH14, RSPH3, RSRC2, RTF1, RTL10, RTL8A, RUBCN, RUSC1, RUVBL1, RWDD1, RXFP4, RYR1, S100A10, S100A11, S100A14, S100A2, S100A6, S100PBP, SACM1L, SAFB, SAMD8,
SAMHD1, SAMTOR, SAR1B, SARAF, SART3, SAYSD1, SCAF11, SCAI, SCAND3, SCAP, SCARB1, SCLT1, SCMH1, SCN9A, SCNM1, SCOC, SCP2, SCRIB, SCYL3, SDC3, SDF2L1, SDF4, SDHAF3, SDHB, SEC11A,
SEC13, SEC22B, SEC22C, SEC24C, SEC31A, SECTM1, SEL1L, SELENOI, SELENOW, SEMA4B, SEMA4C, SENP5, SEPTIN1, SEPTIN5, SEPTIN7, SEPTIN9, SERAC1, SERPINF1, SERPINI1, SERTAD2, SERTAD3, SET, SETD2, SETD4, SETD5,
SETD9, SF3A3, SF3B3, SFI1, SGK1, SGK2, SGPL1, SH2B1, SH2D3C, SH2D6, SH3BP5, SHC4, SHISA4, SHISA5, SHLD3, SHPRH, SHTN1, SIDT2, SIN3A, SINHCAF, SIPA1L3, SIRT2, SIRT7, SKAP2, SKI,
SKIC2, SKIC3, SKP2, SLC15A4, SLC17A7, SLC19A2, SLC23A1, SLC25A1, SLC25A10, SLC25A12, SLC25A16, SLC25A19, SLC25A23, SLC25A24, SLC25A32, SLC25A37, SLC25A39, SLC25A40, SLC25A51, SLC26A1, SLC27A5, SLC2A1, SLC2A11, SLC2A8, SLC30A5,
SLC33A2, SLC34A1, SLC35B3, SLC35B4, SLC35D4, SLC35E1, SLC37A3, SLC3A2, SLC43A3, SLC44A1, SLC5A6, SLC60A2, SLC61A1, SLC67A2, SLC7A11, SLC7A6OS, SLC7A8, SLC8A2, SLC8B1, SLC9A6, SLF1, SLTM, SLX9, SMAP1, SMAP2,
SMARCA4, SMARCC1, SMARCD1, SMARCE1, SMC6, SMCHD1, SMG6, SMG9, SMIM13, SMIM14, SMIM15, SMIM26, SMIM29, SMIM8, SMOX, SMPD1, SMU1, SMYD3, SNAP29, SNAPC5, SNRNP70, SNRPC, SNRPE, SNRPF, SNTA1,
SNUPN, SNX14, SNX17, SNX22, SNX3, SNX33, SNX9, SOD2, SOFU1, SORD, SOX18, SOX6, SP140L, SPACA5, SPAG1, SPAG5, SPAG9, SPAST, SPATA7, SPCS1, SPCS2, SPDEF, SPEG, SPG11, SPG7,
SPHK2, SPIDR, SPINDOC, SPINT1, SPIRE2, SPMIP1, SPN, SPOCD1, SPOPL, SPRING, SPSB3, SPTAN1, SPTBN4, SPTLC1, SQSTM1, SREK1IP1, SRFBP1, SRGAP1, SRGAP2, SRP68, SRP9, SRPK2, SRPRB, SRRM1, SRRM2,
SRRT, SRSF1, SRSF10, SRSF2, SRSF3, SRSF7, SRXN1, SSBP1, SSBP2, SSBP3, SSBP4, SSC4D, SSR3, ST6GALNAC4, ST6GALNAC6, ST7, STAR, STARD3NL, STARD9, STAT2, STAT6, STIM1, STK10, STK17B, STK40,
STMP1, STPG1, STRIP2, STRN4, STT3A, STT3B, STUB1, STX11, STX12, STX1A, STXBP2, STXBP3, SUCO, SULT1A2, SULT6B1, SUMF2, SUMO3, SUMO4, SUN1, SUOX, SUPT3H, SUSD3, SWI5, SYAP1, SYNC,
SYNJ2, SYNRG, SYT5, SYTL1, SYTL3, TAB2, TAF13, TAF1D, TAF4B, TAF5L, TAMM41, TANGO2, TANGO6, TAP1, TAP2, TAPBPL, TARBP1, TARDBP, TARS1, TARS2, TARS3, TASOR2, TASP1, TATDN1, TATDN2,
TAX1BP1, TBC1D16, TBC1D19, TBC1D22B, TBC1D5, TBC1D7, TBC1D9B, TBCB, TBCC, TBCCD1, TBCE, TBK1, TBP, TBXAS1, TCAF1, TCAIM, TCEA2, TCF12, TCF19, TCF25, TCF4, TCHP, TCIRG1, TDG, TDRKH,
TEAD2, TEFM, TEKTIP1, TEP1, TERF1, TESC, TEX2, TEX9, TFB2M, TFE3, TFEB, TFPI, TFR2, TFRC, TGFB1, TGFBR1, TGFBRAP1, TGIF1, TGM5, THADA, THAP5, THAP7, THAP8, THBD, THEM4,
THNSL1, THOC1, THOC2, TIAM2, TICRR, TIGD4, TIGD5, TIMM17A, TIMM29, TJP2, TLK2, TLN1, TM7SF2, TM9SF4, TMC6, TMC8, TMCO1, TMEM128, TMEM131, TMEM134, TMEM138, TMEM144, TMEM150B, TMEM161A, TMEM168,
TMEM170A, TMEM175, TMEM18, TMEM183A, TMEM191C, TMEM200B, TMEM209, TMEM217, TMEM218, TMEM222, TMEM231, TMEM242, TMEM248, TMEM260, TMEM273, TMEM33, TMEM35B, TMEM39A, TMEM39B, TMEM50B, TMEM62, TMEM63A, TMEM67, TMEM68, TMEM69,
TMEM9, TMEM91, TMOD3, TMPO, TMPRSS9, TMTC3, TMX1, TMX3, TMX4, TNFRSF10A, TNFRSF14, TNFSF10, TNK2, TNRC6A, TNRC6C, TNXB, TOE1, TOM1L2, TOMM40, TOP1, TOP3B, TOR1A, TOR1AIP1, TP53BP1, TP53BP2,
TPGS2, TPM3, TPR, TRAF2, TRAF3IP2, TRAF7, TRAPPC1, TRAPPC13, TRAPPC8, TRBV13, TRIB3, TRIM15, TRIM23, TRIM24, TRIM27, TRIM36, TRIM56, TRIM59, TRIM63, TRIM69, TRIOBP, TRIP6, TRMO, TRMT2A, TRMT44,
TRMT6, TRNAU1AP, TRNT1, TROAP, TRPC4AP, TRPC7, TRPM7, TRUB2, TSC2, TSEN15, TSG101, TSGA10, TSHR, TSLIG3C, TSPAN10, TSPAN3, TSPOAP1, TSSK2, TSTD3P, TTBK2, TTC13, TTC27, TTC32, TTF2, TTLL13,
TTLL9, TUBA1B, TUBB4B, TUBD1, TUBE1, TUBG1, TUBGCP5, TUT1, TUT4, TXNDC12, TXNDC15, TXNRD1, TXNRD2, TYK2, TYW1, TYW5, UAP1, UBAC1, UBAC2, UBC, UBE2B, UBE2D2, UBE2D3, UBE2E1, UBE2L3,
UBE2M, UBE2O, UBE2T, UBE2W, UBE2Z, UBE3B, UBLCP1, UBP1, UBR4, UBR5, UBXN1, UBXN11, UBXN2A, UBXN4, UBXN6, UCHL5, UCK2, UCKL1, UCP3, UFC1, UFL1, UFSP2, UGCG, UGDH, UGGT2,
UGT2B7, ULK4, UNC119B, UNC13D, UPF2, UQCC1, UQCC4, UQCC6, UQCRC1, UQCRH, USF3, USP13, USP20, USP24, USP28, USP31, USP33, USP34, USP38, USP4, USP42, USP48, USP54, USP7, UTP11,
UTP14A, UTP23, UTP25, UTP6, UVRAG, VAC14, VAMP3, VAMP7, VANGL1, VAPA, VARS1, VARS2, VAT1, VCF1, VDAC3, VEZF1, VEZT, VGLL4, VIL1, VILL, VIRMA, VMA22, VMP1, VPS13B, VPS13D,
VPS26C, VPS51, VPS52, VRK2, VRK3, VSIR, VSTM4, VTA1, VWA7, WAC, WASF1, WASF2, WASHC2C, WBP2, WDCP, WDFY2, WDPCP, WDR11, WDR25, WDR26, WDR27, WDR3, WDR31, WDR36, WDR4,
WDR47, WDR59, WDR62, WDR70, WDR91, WDTC1, WEE1, WHR1, WHRN, WIPI2, WRNIP1, WSB2, WWOX, XPR1, XRCC1, XRCC2, XRN1, XRRA1, XYLB, YAF2, YARS1, YES1, YIF1A, YJU2B, YPEL1,
YTHDF3, YY1AP1, ZAR1L, ZBED10P, ZBED8L, ZBTB17, ZBTB38, ZBTB41, ZBTB9, ZC3H10, ZC3H12A, ZC3H15, ZC3H6, ZC3HAV1, ZCCHC9, ZDHHC14, ZDHHC17, ZDHHC4, ZDHHC7, ZDHHC8, ZEB2, ZFP1, ZFP36L2, ZFP69B, ZFYVE1,
ZFYVE28, ZFYVE9, ZGPAT, ZKSCAN4, ZKSCAN8, ZMYM4, ZMYM6, ZMYND12, ZMYND8, ZNF10, ZNF100, ZNF143, ZNF169, ZNF17, ZNF174, ZNF182, ZNF184, ZNF2, ZNF20, ZNF200, ZNF212, ZNF235, ZNF253, ZNF266, ZNF268,
ZNF276, ZNF280A, ZNF280B, ZNF280D, ZNF282, ZNF292, ZNF30, ZNF300, ZNF304, ZNF347, ZNF354B, ZNF385A, ZNF385C, ZNF394, ZNF398, ZNF410, ZNF425, ZNF432, ZNF436, ZNF445, ZNF446, ZNF460, ZNF48, ZNF487, ZNF490,
ZNF496, ZNF514, ZNF516, ZNF519, ZNF526, ZNF543, ZNF546, ZNF566, ZNF584, ZNF589, ZNF598, ZNF616, ZNF619, ZNF620, ZNF621, ZNF622, ZNF624, ZNF653, ZNF669, ZNF670, ZNF670-ZNF695, ZNF672, ZNF675, ZNF684, ZNF688,
ZNF689, ZNF695, ZNF699, ZNF714, ZNF721, ZNF736, ZNF740, ZNF747, ZNF778, ZNF780A, ZNF785, ZNF804B, ZNF821, ZNF823, ZNF862, ZNF891, ZNHIT3, ZSCAN12, ZSCAN25, ZSCAN26, ZSCAN29, ZSCAN30, ZSCAN31, ZSCAN32, ZSWIM1,
ZSWIM9, ZYX
